GO term: transcription factor TFTC complex
Species: Xenopus tropicalis
Database: Gene Ontology annotations
Description: A protein complex that does not contain either a TATA-binding protein (TBP) or a TBP-like factor, but is composed of several TAFIIs and other proteins, including a histone acetyltransferase. This complex is able to nucleate transcription initiation by RNA polymerase II, can mediate transcriptional activation, and has histone acetyltransferase activity.
Identifier: GO:0033276
Parent terms: is a SAGA-type complex; is a RNA polymerase II transcription regulator complex; part of RNA polymerase II, holoenzyme
Aspect: cellular component
Evidence codes: IBA biological aspect of ancestor

Genes annotated directly (1):
- taf5l (TATA-box binding protein associated factor 5 like): part of, IBA
